Relations of Homo sapiens BIN1 in MSigDB transcription factor motif sets, through Pathway Commons

BIN1 has its expression controlled by AHR; ATF2; CREB1; ETS2; FOXF2; FOXO1; FOXO3; FOXO4; GATA1; GATA3; GATA6; LMO2.